GO term: Flemming body
Species: Canis lupus familiaris
Database: Gene Ontology annotations
Description: A cell part that is the central region of the midbody characterized by a gap in alpha-tubulin staining. It is a dense structure of antiparallel microtubules from the central spindle in the middle of the intercellular bridge.
Identifier: GO:0090543
Parent terms: is a cellular anatomical structure; part of midbody
Aspect: cellular component
Evidence codes: IEA electronic annotation

Genes annotated directly: located in, IEA (13):
NUP62, MICAL3, KIF23, EXOC1, PDCD6IP, IST1, EXOC2, CNTRL, EXOC6, CHMP4C, VPS4A, ZFYVE19, CEP55
